# epithelial cell differentiation

Organism: Xenopus laevis
Source: Gene Ontology annotations
Aspect: biological process
Evidence codes: IEA electronic annotation; ISS sequence or structural similarity

The process in which a relatively unspecialized cell acquires specialized features of an epithelial cell, any of the cells making up an epithelium.

Genes annotated directly (2):
- dll3.L (delta like canonical Notch ligand 3 L homeolog): acts upstream of or within, IEA
- tcf21.L (transcription factor 21 L homeolog): acts upstream of or within, ISS

Further genes annotated to more specific terms (31):
ccdc78.S ccno.L ccno.S celsr2.L cep152.L e2f4.S ercc2.L foxi1.L foxj1.L insm1.L jag1.L jag1.S kdf1.L kdf1.S lrp2.L mcidas.S pax6.L pax6.S plk4.L prox1.L rilpl1.L rilpl2.L sall1.L sall1.S sall4.L
sfrp5.L slc44a4.L smarca5.S tdrd7.L vsig1.L wnt11b.L

Identifier: GO:0030855
Parent terms: is a cell differentiation; part of epithelium development
Child terms with annotated genes: epithelial cell development (10); columnar/cuboidal epithelial cell differentiation (9); epidermal cell differentiation (8); polarized epithelial cell differentiation (1); epithelial cell differentiation involved in kidney development (3); enteroendocrine cell differentiation (3); Sertoli cell differentiation (1); mesenchymal to epithelial transition (3); lens fiber cell differentiation (3); hepatocyte differentiation (1)
